Organism: Mus musculus
Source: Alliance of Genome Resources disease annotations
Evidence codes: IEA electronic annotation

Associated genes (5):
- Gsr (glutathione reductase): marker via orthology, IEA based on Gsr (Rno)
- Lpin1 (lipin 1): implicated via orthology, IEA based on LPIN1 (Hsa), PAH1 (Sce)
- Lpin2 (lipin 2): implicated via orthology, IEA based on PAH1 (Sce)
- Lpin3 (lipin 3): implicated via orthology, IEA based on PAH1 (Sce)
- Pgam2 (phosphoglycerate mutase 2): implicated via orthology, IEA based on PGAM2 (Hsa)

Disease: myoglobinuria
A myopathy that is characterized by an increased urinary excretion of myoglobin.
Identifier: DOID:0080108
Synonyms: myoglobinurias
Parent terms: is a myopathy; is a Rhabdomyolysis
